Relations of Homo sapiens DPP10 in MSigDB transcription factor motif sets, through Pathway Commons

DPP10 has its expression controlled by CUX1; FOXF2; FOXJ1; HOXA4; IRF1; MEIS1; TEF; VSX1.